NONHSAG044655
Homo sapiens, miEAA, NPInter mature

microRNAs (46):
hsa-miR-27b-3p hsa-miR-329-3p hsa-miR-543 hsa-miR-195-3p hsa-miR-200c-3p hsa-miR-6866-3p hsa-miR-655-3p hsa-miR-218-1-3p hsa-miR-501-3p hsa-miR-374c-5p hsa-miR-362-5p hsa-miR-1271-3p hsa-miR-18b-5p hsa-miR-130a-3p hsa-miR-200b-5p hsa-miR-23b-3p hsa-miR-373-3p hsa-miR-493-5p hsa-miR-4735-5p hsa-miR-188-3p hsa-miR-29b-2-5p hsa-miR-342-3p hsa-miR-3118 hsa-miR-494-3p hsa-miR-217-5p
hsa-miR-502-5p hsa-miR-16-1-3p hsa-miR-15b-5p hsa-miR-758-3p hsa-miR-497-3p hsa-miR-23c hsa-miR-424-5p hsa-miR-23a-3p hsa-miR-155-3p hsa-miR-323a-3p hsa-miR-429 hsa-miR-182-3p hsa-miR-7-2-3p hsa-miR-19b-1-5p hsa-miR-503-3p hsa-miR-490-3p hsa-miR-18a-3p hsa-miR-5688 hsa-miR-103a-2-5p hsa-miR-34c-5p hsa-miR-495-3p
